Organism: Gallus gallus
Source: Gene Ontology annotations
Aspect: biological process
Evidence codes: IEA electronic annotation

Genes annotated directly (1):
- BMPR1A (bone morphogenetic protein receptor type 1A): involved in, IEA

Further genes annotated to more specific terms (10):
A0A8V1A7R6, DSG2, GATA6, ISL1, MAML1, NKX2-5, NOTCH1, TBX18, TBX3, TBX5

GO term: cardiac conduction system development
The process whose specific outcome is the progression of the cardiac conduction system over time, from its formation to the mature structure. The cardiac conduction system consists of specialized cardiomyocytes that regulate the frequency of heart beat.
Identifier: GO:0003161
Synonyms: cardiac impulse conducting system development; heart conduction system development
Parent terms: is a cardiac muscle tissue development
Child terms with annotated genes: atrioventricular node development (5); sinoatrial node development (5); His-Purkinje system development (3)
